Gene set: hemopexin
Organism: Homo sapiens
Source: Harmonizome dataset GeneRIF Biological Term Annotations
Set type: biological term
Association: gene-biological term associations from literature-supported statements describing functions of genes
Measurement: association by literature curation

Genes (10):
- CD44 (CD44 molecule (IN blood group))
- FLVCR1 (FLVCR choline and heme transporter 1)
- HPX (hemopexin)
- ITGAV (integrin subunit alpha V)
- LRP1 (LDL receptor related protein 1)
- MMP1 (matrix metallopeptidase 1)
- MMP14 (matrix metallopeptidase 14)
- MMP2 (matrix metallopeptidase 2)
- MMP20 (matrix metallopeptidase 20)
- MMP9 (matrix metallopeptidase 9)
